response to red light
Drosophila melanogaster, Gene Ontology annotations

Any process that results in a change in state or activity of a cell or an organism (in terms of movement, secretion, enzyme production, gene expression, etc.) as a result of a red light stimulus. Red light is electromagnetic radiation of wavelength of 580-700nm. An example of this response is seen at the beginning of many plant species developmental stages. These include germination, and the point when cotyledon expansion is triggered. In certain species these processes take place in response to absorption of red light by the pigment molecule phytochrome, but the signal can be reversed by exposure to far red light. During the initial phase the phytochrome molecule is only present in the red light absorbing form, but on absorption of red light it changes to a far red light absorbing form, triggering progress through development. An immediate short period of exposure to far red light entirely returns the pigment to its initial state and prevents triggering of the developmental process. A thirty minute break between red and subsequent far red light exposure renders the red light effect irreversible, and development then occurs regardless of whether far red light exposure subsequently occurs.

Identifier: GO:0010114
Synonyms: response to red light stimulus
Parent terms: is a response to red or far red light
Aspect: biological process
Evidence codes: IMP mutant phenotype

Genes annotated directly (2):
- gl (glass): involved in, IMP PMID:14960620
- hid (head involution defective): involved in, IMP PMID:14960620
